# DLST

Organism: Homo sapiens
Source: Harmonizome dataset NURSA Protein-Protein Interactions
Set type: interacting protein
Association: protein-protein associations by co-occurrence of proteins in complexes recovered using IP-MS
Measurement: protein complex by immuno-precipitation followed by mass spectrometry

dihydrolipoamide S-succinyltransferase (E2 component of 2-oxo-glutarate complex). This gene encodes a mitochondrial protein that belongs to the 2-oxoacid dehydrogenase family. This protein is one of the three components (the E2 component) of the 2-oxoglutarate dehydrogenase complex that catalyzes the overall conversion of 2-oxoglutarate to succinyl-CoA and CO(2). Alternatively spliced transcript variants have been found for this gene. [provided by RefSeq, Oct 2011] (NCBI Entrez Gene Database, 1743)

Genes (2):
SAMD9, WDHD1

Link: http://www.ncbi.nlm.nih.gov/gene/1743
